GO0042421 norepinephrine biosynthetic process
Homo sapiens, miEAA, miRWalk GO mature

microRNAs (8):
hsa-miR-1-3p, hsa-miR-122-5p, hsa-miR-132-3p, hsa-miR-148b-3p, hsa-miR-320a-3p, hsa-miR-335-5p, hsa-miR-9-5p, hsa-miR-92a-3p
